RUTHENIUM RED
Homo sapiens, DGIdb

Targets (8):
- KCNK9 (potassium two pore domain channel subfamily K member 9): inhibitor; GuideToPharmacology
- RYR1 (ryanodine receptor 1): blocker; GuideToPharmacology
- RYR2 (ryanodine receptor 2): blocker; GuideToPharmacology
- RYR3 (ryanodine receptor 3): blocker; GuideToPharmacology
- TRPM6 (transient receptor potential cation channel subfamily M member 6): blocker; GuideToPharmacology
- TRPV1 (transient receptor potential cation channel subfamily V member 1): blocker; GuideToPharmacology
- TRPV2 (transient receptor potential cation channel subfamily V member 2): blocker; GuideToPharmacology
- TRPV5 (transient receptor potential cation channel subfamily V member 5): blocker; GuideToPharmacology
